Organism: Drosophila melanogaster
Source: Gene Ontology annotations
Aspect: biological process
Evidence codes: IDA direct assay; IEA electronic annotation

Genes annotated directly (2):
- pbl (pebble): involved in, IEA
- sti (sticky): involved in, IDA PMID:22084308

GO term: regulation of cytokinesis, actomyosin contractile ring assembly
Any process that modulates the frequency, rate or extent of cytokinesis, actomyosin contractile ring assembly.
Identifier: GO:2000431
Synonyms: regulation of contractile ring assembly
Parent terms: is a regulation of cytokinetic process; is a regulation of cellular component biogenesis; is a regulation of actomyosin structure organization
Regulates: regulates actomyosin contractile ring assembly
